Disease: Athabaskan brainstem dysgenesis syndrome
Species: Mus musculus
Database: Rat Genome Database disease ontology annotations
Description: A brain disease that is characterized by brainstem dysgenesis, has material basis in homozygous mutations in the HOXA1 gene.
Identifier: DOID:0050682
Synonyms: ABDS; Athabaskan brainstem dysgenesis; HOXA1-RELATED CONDITION; HOXA1-RELATED DISORDER; HUMAN HOXA1 SYNDROMES; Navajo brainstem syndrome
Parent terms: is a autosomal recessive disease; is a sensorineural hearing loss; is a ocular motility disease; is a Nervous System Malformations; is a brain disease
Evidence codes: IAGP association of genotype and phenotype; ISO sequence orthology

Genes annotated directly (1):
- Hoxa1 (homeobox A1): IAGP from MouseDO; ISO from OMIM; ISO PMID:18412118; 2 more
